Organism: Homo sapiens
Source: Harmonizome dataset GeneRIF Biological Term Annotations
Set type: biological term
Association: gene-biological term associations from literature-supported statements describing functions of genes
Measurement: association by literature curation

Genes (10):
AADAC, ABCB1, ABHD11, ALB, BCHE, C4BPA, CES1, ESD, PNPLA6, SERPING1

Gene set: esterase
